Relations of Homo sapiens OBI1 in MSigDB transcription factor motif sets, through Pathway Commons

OBI1 has its expression controlled by ARNT; E2F1; GATA1; MAX; MYC; NKX2-1; SREBF1; ZBTB14.